# ribonucleotide excision repair

Organism: Drosophila melanogaster
Source: Gene Ontology annotations
Aspect: biological process
Evidence codes: IBA biological aspect of ancestor

The pathway by which a ribonucleotide is removed from DNA and replaced by a deoxyribonucleotide. The ribonucleotide is incised by RNase H2, and further excised by an endonuclease. The resulting 1 nt gap is then repaired by DNA polymerase and DNA ligase.

Genes annotated directly (1):
- CG13690 (uncharacterized protein): involved in, IBA

Identifier: GO:1990516
Parent terms: is a mismatch repair involved in maintenance of fidelity involved in DNA-dependent DNA replication
